Organism: Homo sapiens
Source: Human Phenotype Ontology gene annotations

Genes with this phenotype in their diseases (1):
- DDRGK1 (DDRGK domain containing 1): spondyloepimetaphyseal dysplasia, Shohat type (OMIM:602557); Spondyloepimetaphyseal dysplasia, Shohat type (ORPHA:93352, frequent)

Phenotype: Central vertebral hypoplasia
Identifier: HP:0008463
Parent terms: is a Vertebral hypoplasia
